# ZAFIRLUKAST

Organism: Homo sapiens
Source: Probes & Drugs

Targets (50):
- ABCB11 (ATP binding cassette subfamily B member 11): biochemical pActivity 5.3; cellular pActivity 4.96
- ABCC2 (ATP binding cassette subfamily C member 2): cellular pActivity 4.23
- ABCC4 (ATP binding cassette subfamily C member 4 (PEL blood group)): cellular pActivity 4.92
- ADORA3 (adenosine A3 receptor): biochemical pActivity 4.94; cellular pActivity 5.99
- ADRA1A (adrenoceptor alpha 1A): cellular pActivity 5.23
- ADRA2A (adrenoceptor alpha 2A): cellular pActivity 5.0
- AGTR1 (angiotensin II receptor type 1): biochemical pActivity 4.3
- AR (androgen receptor): biochemical pActivity 5.12
- CNR1 (cannabinoid receptor 1): cellular pActivity 4.52
- CYP2C9 (cytochrome P450 family 2 subfamily C member 9): biochemical pActivity 5.6; cellular pActivity 5.65
- CYSLTR1 (cysteinyl leukotriene receptor 1): biochemical pActivity 8.7
- CYSLTR2 (cysteinyl leukotriene receptor 2): antagonist; biochemical pActivity 5.15; cellular pActivity 4.69
- EGFR (epidermal growth factor receptor): cellular pActivity 5.24
- EPHX2 (epoxide hydrolase 2): inhibitor; biochemical pActivity 5.7
- HTR2A (5-hydroxytryptamine receptor 2A): cellular pActivity 4.72
- HTR2B (5-hydroxytryptamine receptor 2B): cellular pActivity 4.92
- KEAP1 (kelch like ECH associated protein 1): biochemical pActivity 5.23
- KMT2A (lysine methyltransferase 2A): biochemical pActivity 4.8
- LTB4R (leukotriene B4 receptor): biochemical pActivity 5.15
- LTB4R2 (leukotriene B4 receptor 2): biochemical pActivity 5.13
- MAPK1 (mitogen-activated protein kinase 1): biochemical pActivity 5.41
- MAPK14 (mitogen-activated protein kinase 14): biochemical pActivity 6.45
- MAPK3 (mitogen-activated protein kinase 3): biochemical pActivity 5.36
- MAPT (microtubule associated protein tau): biochemical pActivity 4.6
- MEN1 (menin 1): biochemical pActivity 4.8
- NFE2L2 (NFE2 like bZIP transcription factor 2): biochemical pActivity 5.23
- NPSR1 (neuropeptide S receptor 1): biochemical pActivity 5.0
- NR1H4 (nuclear receptor subfamily 1 group H member 4): biochemical pActivity 5.64; cellular pActivity 5.41
- NR1I2 (nuclear receptor subfamily 1 group I member 2): biochemical pActivity 6.15; cellular pActivity 4.85
- NR1I3 (nuclear receptor subfamily 1 group I member 3): biochemical pActivity 5.4
- NR3C1 (nuclear receptor subfamily 3 group C member 1): biochemical pActivity 4.6
- OPRK1 (opioid receptor kappa 1): biochemical pActivity 5.2
- PDE3A (phosphodiesterase 3A): biochemical pActivity 4.85
- PDE4D (phosphodiesterase 4D): biochemical pActivity 5.27
- PGR (progesterone receptor): biochemical pActivity 4.95
- PLA2G4A (phospholipase A2 group IVA): biochemical pActivity 4.07
- POLB (DNA polymerase beta): biochemical pActivity 4.25
- PPARG (peroxisome proliferator activated receptor gamma): agonist; biochemical pActivity 5.61
- PTGES (prostaglandin E synthase): cellular pActivity 4.74
- PTGS1 (prostaglandin-endoperoxide synthase 1): biochemical pActivity 5.29
- RARB (retinoic acid receptor beta): cellular pActivity 4.89
- RECQL (RecQ like helicase): biochemical pActivity 4.4
- RORC (RAR related orphan receptor C): biochemical pActivity 4.95
- SKA: biochemical pActivity 5.69
- SLC10A1 (solute carrier family 10 member 1): cellular pActivity 5.19
- SLC22A2 (solute carrier family 22 member 2): cellular pActivity 5.01
- SLC47A1 (solute carrier family 47 member 1): cellular pActivity 5.89
- SLC47A2 (solute carrier family 47 member 2): cellular pActivity 5.12
- TBXAS1 (thromboxane A synthase 1): cellular pActivity 5.42
- XPO1 (exportin 1): biochemical pActivity 5.0
